Organism: Homo sapiens
Source: miEAA, miRTarBase mature

microRNAs (3):
- hsa-miR-16-5p
- hsa-miR-192-5p
- hsa-miR-215-5p

microRNA set: COQ3
